Organism: Homo sapiens
Source: DGIdb

Targets (6):
- PTGDR (prostaglandin D2 receptor): agonist; GuideToPharmacology
- PTGER2 (prostaglandin E receptor 2): agonist; GuideToPharmacology
- PTGER3 (prostaglandin E receptor 3): agonist; GuideToPharmacology
- PTGER4 (prostaglandin E receptor 4): agonist; GuideToPharmacology
- PTGIR (prostaglandin I2 receptor): agonist; GuideToPharmacology
- TBXA2R (thromboxane A2 receptor): agonist; GuideToPharmacology

Compound: BUTAPROST (FREE ACID FORM)
